stearoyl-CoA 9-desaturase activity
Danio rerio, Gene Ontology annotations

Catalysis of the reaction: 2 Fe(II)-[cytochrome b5] + 2 H+ + O2 + octadecanoyl-CoA = (9Z)-octadecenoyl-CoA + 2 Fe(III)-[cytochrome b5] + 2 H2O.

Identifier: GO:0004768
Parent terms: is a acyl-CoA desaturase activity
Aspect: molecular function
Evidence codes: IBA biological aspect of ancestor; IEA electronic annotation

Genes annotated directly (2):
- scdb (stearoyl-CoA desaturase b): enables, IEA; IBA
- scd (stearoyl-CoA desaturase (delta-9-desaturase)): enables, IEA; IBA
